# corneal dystrophy

Organism: Drosophila melanogaster
Source: Alliance of Genome Resources disease annotations
Evidence codes: IEA electronic annotation

Bilateral hereditary disorders of the cornea, usually autosomal dominant, which may be present at birth but more frequently develop during adolescence and progress slowly throughout life. Central macular dystrophy is transmitted as an autosomal recessive defect.

Associated genes (3):
- Elo68beta (Elongase 68beta): implicated via orthology, IEA based on ELOVL4 (Hsa)
- mfas (midline fasciclin): implicated via orthology, IEA based on TGFBI (Hsa), Tgfbi (Mmu)
- Elo68alpha (Elongase 68alpha): implicated via orthology, IEA based on ELOVL4 (Hsa)

Further genes annotated to more specific terms (37):
- sd (scalloped)
- Cyp4s3 (Cytochrome P450 4s3)
- Plc21C (Phospholipase C at 21C)
- ovo (ovo)
- Cyp4e1 (Cytochrome P450 4e1)
- Cyp4p3 (Cytochrome P450 4p3)
- Cyp4ac3 (Cytochrome P450 4ac3)
- heix (heixuedian)
- Cyp4p2 (Cytochrome P450 4p2)
- Cyp4g15 (Cytochrome P450 4g15)
- Cyp4d1 (Cytochrome P450 4d1)
- Cyp4ae1 (Cytochrome P450 4ae1)
- Cyp4c3 (Cytochrome P450 4c3)
- CG31637 (uncharacterized protein)
- Cyp4p1 (Cytochrome P450 4p1)
- grh (grainy head)
- Prx3 (Peroxiredoxin 3)
- da (daughterless)
- Cyp4ac2 (Cytochrome P450 4ac2)
- Cyp4ac1 (Cytochrome P450 4ac1)
- Cyp4d8 (Cytochrome P450 4d8)
- CG9550 (uncharacterized protein)
- Cyp4d21 (Cytochrome P450 4d21)
- Trpml (Transient receptor potential cation channel, mucolipin)
- Cyp4e3 (Cytochrome P450 4e3)
- toy (twin of eyeless)
- fab1 (fab1 kinase)
- zfh1 (Zn finger homeodomain 1)
- Cyp4e2 (Cytochrome P450 4e2)
- qua (quail)
- Cyp4g1 (Cytochrome P450 4g1)
- Cyp4d14 (Cytochrome P450 4d14)
- Cyp4aa1 (Cytochrome P450 4aa1)
- CG42638 (uncharacterized protein)
- Cyp4d20 (Cytochrome P450 4d20)
- Cyp4d2 (Cytochrome P450 4d2)
- Gel (Gelsolin)

Identifier: DOID:2566
Synonyms: CORNEAL DYSTROPHY, DOMINANT/RECESSIVE; Corneal Stromal Dystrophy; Groenouw's Dystrophies; Groenouw Dystrophies; hereditary corneal dystrophies; hereditary corneal dystrophy
Parent terms: is a corneal disease; is a Hereditary Eye Diseases
Child terms with annotated genes: Bietti crystalline corneoretinal dystrophy (21); epithelial and subepithelial dystrophy (3); epithelial-stromal TGFBI dystrophy (3); stromal dystrophy (4); corneal endothelial dystrophy (3); posterior polymorphous corneal dystrophy (3); foveal hypoplasia 1 (1); aniridia 1 (1); Sveinsson chorioretinal atrophy (1); spondylometaphyseal dysplasia with corneal dystrophy (1)
